Organism: Homo sapiens
Source: Harmonizome dataset GO Molecular Function Annotations 2015
Set type: molecular function

Genes (39):
- AGBL4 (AGBL carboxypeptidase 4)
- CPB2 (carboxypeptidase B2)
- AGTPBP1 (ATP/GTP binding carboxypeptidase 1)
- CPXM2 (carboxypeptidase X, M14 family member 2)
- LAP3 (leucine aminopeptidase 3)
- CPA5 (carboxypeptidase A5)
- NUDT16 (nudix hydrolase 16)
- CPA6 (carboxypeptidase A6)
- CPA1 (carboxypeptidase A1)
- AGBL3 (AGBL carboxypeptidase 3)
- AGBL1 (AGBL carboxypeptidase 1)
- CPE (carboxypeptidase E)
- CPO (carboxypeptidase O)
- AEBP1 (AE binding protein 1)
- CPB1 (carboxypeptidase B1)
- ERAP1 (endoplasmic reticulum aminopeptidase 1)
- METAP1 (methionyl aminopeptidase 1)
- CPQ (carboxypeptidase Q)
- METAP1D (methionyl aminopeptidase type 1D, mitochondrial)
- ZMPSTE24 (zinc metallopeptidase STE24)
- CPA2 (carboxypeptidase A2)
- CPM (carboxypeptidase M)
- CPN1 (carboxypeptidase N subunit 1)
- DPEP2 (dipeptidase 2)
- XPNPEP1 (X-prolyl aminopeptidase 1)
- CPZ (carboxypeptidase Z)
- AGBL2 (AGBL carboxypeptidase 2)
- METAP2 (methionyl aminopeptidase 2)
- NPEPL1 (aminopeptidase like 1)
- CPA3 (carboxypeptidase A3)
- DPEP3 (dipeptidase 3)
- PEPD (peptidase D)
- ENPEP (glutamyl aminopeptidase)
- DPEP1 (dipeptidase 1)
- CPA4 (carboxypeptidase A4)
- AGBL5 (AGBL carboxypeptidase 5)
- RNPEP (arginyl aminopeptidase)
- CPXM1 (carboxypeptidase X, M14 family member 1)
- CPD (carboxypeptidase D)

Gene set: metalloexopeptidase activity
Catalysis of the hydrolysis of a peptide bond not more than three residues from the N- or C-terminus of a polypeptide chain by a mechanism in which water acts as a nucleophile, one or two metal ions hold the water molecule in place, and charged amino acid side chains are ligands for the metal ions. (Gene Ontology, GO_0008235)
Link: http://amigo.geneontology.org/amigo/term/GO:0008235
